Organism: Homo sapiens
Source: Probes & Drugs

Targets (11):
- ALDH1A1 (aldehyde dehydrogenase 1 family member A1): biochemical pActivity 4.45
- AMPC: biochemical pActivity 5.9
- DYRK1A (dual specificity tyrosine phosphorylation regulated kinase 1A): biochemical pActivity 4.2
- FTL (ferritin light chain): biochemical pActivity 4.5
- HPGD (15-hydroxyprostaglandin dehydrogenase): biochemical pActivity 4.4
- HSD17B10 (hydroxysteroid 17-beta dehydrogenase 10): biochemical pActivity 4.6
- HTT (huntingtin): biochemical pActivity 5.0
- KDM4E (lysine demethylase 4E): biochemical pActivity 4.5
- MAPK1 (mitogen-activated protein kinase 1): biochemical pActivity 4.6
- NCOA3 (nuclear receptor coactivator 3): cellular pActivity 5.01
- PKM (pyruvate kinase M1/2): biochemical pActivity 5.85

Compound: GI-566536
